Cell type: T cell, Undefined, Lymphoma
Species: Homo sapiens
Database: CellMarker 2.0
Cell Ontology: CL:0000084
Papers: TIGIT Expression Is Associated with T-cell Suppression and Exhaustion and Predicts Clinical Outcome and Anti-PD-1 Response in Follicular Lymphoma. Clinical cancer research : an official journal of the American Association for 2020 (PMID 32631956)
Tissue: Undefined
Condition: Lymphoma

Marker genes (13):
- CCR7 (C-C motif chemokine receptor 7): experiment (PMID 32631956)
- CD27 (CD27 molecule): experiment (PMID 32631956)
- CD28 (CD28 molecule): experiment (PMID 32631956)
- CD4 (CD4 molecule): experiment (PMID 32631956)
- CD45RO: experiment (PMID 32631956)
- CD69 (CD69 molecule): experiment (PMID 32631956)
- CD7 (CD7 molecule): experiment (PMID 32631956)
- CD8A (CD8 subunit alpha): reported as CD8; experiment (PMID 32631956)
- CXCR5 (C-X-C motif chemokine receptor 5): experiment (PMID 32631956)
- IL2RA (interleukin 2 receptor subunit alpha): reported as CD25; experiment (PMID 32631956)
- IL7R (interleukin 7 receptor): reported as CD127; experiment (PMID 32631956)
- PDCD1 (programmed cell death 1): reported as PD-1; experiment (PMID 32631956)
- TNFRSF9 (TNF receptor superfamily member 9): reported as CD137; experiment (PMID 32631956)
